cardiac muscle cell differentiation
Bos taurus, Gene Ontology annotations

The process in which a cardiac muscle precursor cell acquires specialized features of a cardiac muscle cell. Cardiac muscle cells are striated muscle cells that are responsible for heart contraction.

Identifier: GO:0055007
Synonyms: cardiomyocyte differentiation
Parent terms: is a cardiocyte differentiation; is a striated muscle cell differentiation; part of cardiac muscle tissue development
Child terms with annotated genes: atrial cardiac muscle cell differentiation (1); ventricular cardiac muscle cell differentiation (4); cardiac muscle cell development (19); cardiac pacemaker cell differentiation (3); His-Purkinje system cell differentiation (1)
Aspect: biological process
Evidence codes: IEA electronic annotation; ISS sequence or structural similarity

Genes annotated directly (2):
- ASB2 (ankyrin repeat and SOCS box containing 2): involved in, IEA; ISS
- CBY1 (chibby 1, beta catenin antagonist): involved in, IEA; ISS

Genes annotated directly: involved in, IEA (7):
- KDM6B (lysine demethylase 6B)
- MESP1 (mesoderm posterior bHLH transcription factor 1)
- BMP4 (bone morphogenetic protein 4)
- MYOCD (myocardin)
- SIK1 (salt inducible kinase 1)
- GREM1 (gremlin 1, DAN family BMP antagonist)
- ALPK3 (alpha kinase 3)

Further genes annotated to more specific terms (19):
ACTN2, PRICKLE1, PROX1, ADPRHL1, PDGFRB, A0A3Q1NI96, LRRC10, IRX3, MAML1, NKX2-6, BMP10, MYH11, CSRP3, SHOX2, TCAP, NEBL, ALPK2, MEF2C, CXADR
